negative regulation of cell cycle process (GO:0010948)
Saccharomyces cerevisiae, YeastEnrichr library GO Biological Process 2018

Set type: genes annotated to a Gene Ontology biological process

Genes (12):
- AIP1 (Aip1p)
- CDH1 (Cdh1p)
- FIN1 (Fin1p)
- HOS2 (histone deacetylase HOS2)
- HOS4 (Hos4p)
- MSH6 (mismatch repair ATPase MSH6)
- PDR16 (phosphatidylinositol transporter)
- RME1 (Rme1p)
- SET3 (histone-binding protein SET3)
- SIF2 (Sif2p)
- SNF3 (glucose sensor)
- SWE1 (tyrosine protein kinase SWE1)
